GOBP_REGULATION_OF_RESPONSE_TO_EXTERNAL_STIMULUS
Mus musculus, MSigDB 2026.2.Mm, GO biological process

regulation of response to external stimulus

Exact source: GO:0032101

Members (1252):
Adar, Rtn4, Traf3ip1, Cnr1, Oas3, Optn, Tnfrsf1a, Ada, Mapkapk2, Pik3cg, Bdnf, 1700017B05Rik, Dnm1l, Tubb2b, Naglu, Trim44, Traf3ip3, Notch1, Nek7, Hmgb2, Serpinb9h, Snca, Hmgb1, Lrrc14, Dpp8,
Rps19, Il2, Trim32, Socs5, Mstn, Sod1, Fcer1g, Rnf34, Nlrc4, Adipoq, P2ry12, Nlrp9b, Ipo5, Ajap1, Prkce, Ighg2c, Serpinb9g, Pgf, Tax1bp1, Irak2, Cd37, Mkrn2, Gper1, Mapk1, Tbc1d23,
Foxa2, Nckap1l, Med1, Apoh, Lgmn, Gpatch3, Nfkbia, Gbp5, Havcr2, C5ar1, Zp3, Nr1h2, Bst1, Il12a, Slc15a4, Selenok, Riok3, Pdpk1, Polr3d, Ripk2, Hexim1, Gm5849, Mir675, Slc46a2, Rsad2,
Kdr, Nlrp4c, Tlr13, Ogt, Rnf135, Ifnb1, Sec14l1, Mir147, Clec4e, F7, Zdhhc12, Drd2, Robo2, Mapk3, Drosha, Zc3h12a, Robo3, Tpbg, Sarm1, Peli3, Pvr, Parp1, Traf2, A2m, Ccr2,
Anxa2, Ephb2, Peli1, Gm12610, Cd86, Pld3, Il1rl1, Zdhhc1, Hspa4, Il21, Ppp6c, Cd300ld3, Fam76b, Usp14, Polr3g, Ccr1, Arr3, Ufd1, Tmprss6, Ednrb, Wnt3a, Oas1h, Il17a, Gsdmd, Kcnn4,
Omg, Ager, Usp38, Plg, Cptp, Arg1, Mycbp2, Irf1, Lilra5, Myd88, Vsig4, Ifi204, Vegfd, Plcg2, Grn, Ifih1, Npy, Apobec3, Lbp, Rabgef1, Gpr183, Masp1, Casp4, Vegfc, Pf4,
Csnk1a1, Serpine2, Armh4, Smpdl3a, Mif, Pdcd10, Trim30c, Cfp, Tril, Trem2, Dscam, Il6, Gfi1, Scimp, Ffar2, Sash1, Cfh, Rnf185, Creb3, Fpr2, Sox15, Rps6ka3, Tmem126a, Cd200, Gna14,
Ier3, Raet1e, Ccl5, Myoz1, Casp3, Ptpn11, Mospd2, Trim12c, Znrf1, Hopx, Calhm6, Ccr1l1, Ifi205, Gpr17, Aars2, Fcgr1, Fgg, Vegfb, Sbno1, Lpl, Duoxa1, Lep, Trim69, Vwf, Pdgfd,
Ntf3, Fgf4, Ripk1, Npy1r, Gbp2b, Setd4, App, Slc15a2, Pcbp2, Serpinc1, Xcl1, Nlrp10, Cd300e, Mcoln1, Pbld2, Rin3, Ccl21a, Hgf, Cd81, Alpk1, Gzmk, Nkg7, Tnip1, D130043K22Rik, Pou4f2,
Ppbp, Rnf26rt, Ppp1r13l, Agrn, Pspc1, Trim30d, Ikbip, Cnot7, Or6a2, S100a14, Grem1, Klrd1, Shh, Cma1, Usp18, Klri1, Ankrd17, Selenos, Ppl, Il1b, Smpdl3b, Tspan8, Gp1ba, Tirap, Parp14,
Inpp5d, AI182371, Lrp1, Lyplal1, Duoxa2, Itga2, Sqstm1, Park7, Casr, Dusp3, C1qtnf1, Fgf16, Ctla2a, Nop53, Hspa8, Ctsc, Rnf144a, Hspa1b, Capn3, Stat2, Mmp12, Klrb1a, Mmrn1, P2rx4, Ercc6,
Il22ra2, Tkfc, F2r, Smad6, Agt, Ccl24, Tifab, Lgals1, Ifi208, Npy5r, Prkd2, Lats2, Serpinb9, Grk1, Dtx4, Hrg, Ly86, Ffar3, Dhx33, Dsg2, Ptges, Msr1, Klrb1c, Ghrl, Stx4a,
Ifi203, Cxcl17, Extl3, Dcst1, Vegfa, Otud4, Cyba, Mfhas1, Il22, Rtn4rl1, Klf4, Bap1, Cd69, Tnr, Nlrc5, Nfatc1, Armh3, Ins2, Tnfsf14, Duox1, Dhx9, Tomm70a, Polr3b, Nfkbil1, Mapkbp1,
Rb1, Gas6, Rigi, Ap1g1, Lgals2, Esr1, Dpp9, Ighg1, Pikfyve, Irf5, Plscr2, C3ar1, Mmp2, Cep63, Map3k20, Bpifb1, Enpp4, Htr2a, Phb1, H2-M3, Dysf, Prmt5, Dapk2, Ticam1, Ccdc134,
Lrrc19, Mmp8, Unc13b, Gm6377, P2rx7, C1qtnf12, Otulin, Nlrp4e, Gbp4, Spi1, Kat5, Ptgs2, Pglyrp2, Tnfsf4, Rnf31, Ccl27a, Hsp90b1, Clec12b, Ifna1, Cd109, Tyrobp, Ppard, Nr1d2, St3gal4, Ighe,
Pla2g2d, Sh2d1a, Plscr1, Siglece, Gps2, Klrc1, Treml4, Tnfaip6, Tlr6, Ilrun, Daglb, Traf1, Ccr5, Nfkb1, Nlrp4b, C1qtnf4, Prmt2, Adora2a, Rarres2, Tap2, Tlr2, Arf6, Gm45837, Cebpa, Cd226,
Tnfaip3, Ccl21b, Csf1r, Washc4, Sfn, Bid, Sin3a, Fignl2, Ptk2b, Nlrp1b, Egfr, Wdfy1, Clock, Dhx35, Kif21a, Letmd1, Slit1, Btk, Tlr1, Sema5a, Slc7a2, Usp27x, Xrcc6, Chd8, Nr1h4,
Trem3, Tlr12, Ptprj, Adora2b, Rasgrp4, Ccr6, Rftn1, Sell, Nek9, Il33, Setd6, Fgfr1, Grid2, Wnt4, Lrsam1, Fezf2, Mmp28, Ghsr, Vkorc1, Gpx2, Atm, Xrcc5, Nlrp6, Serpinb9b, Klrb1f,
Sirt2, Ticam2, Snx4, Il22ra1, Cd96, Shpk, Celf1, Cul5, Siglech, Tspan32, Wnt5a, Cd47, Trpv4, Tlr3, Lrp8, Anxa1, Lamp1, Ccl1, Kng1, Ighg2b, Klkb1, Zdhhc9, Snai2, Cd55b, Stmp1,
Klrb1b, Acp5, Nlrp4f, Grin1, Ednra, Nod2, Aurkb, Casp1, Slc15a3, Psma1, Prdm1, Igtp, Mir7578, Psg23, Psma6, Xiap, Fem1al, Ccr4, Gata6, Ifi206, Rac2, Clasp2, Tac1, Ifnlr1, Aph1c,
Ppp3cb, Wfdc1, Cd300c2, Klrc3, Mcph1, Rab7b, Dnase1, Map2k3, Sharpin, Fancd2, Mettl3, Fgf18, Fgf10, Nlrp14, Il13, Nploc4, Lpar1, Edn3, Cst7, Irf4, Zmpste24, Sh2b3, Eif2ak2, Klre1, Clec4n,
Tmem102, Ubash3b, Pik3r1, Cers2, Dusp1, Nfe2l1, Abhd8, Adora3, C1qbp, Oas1f, Nr1d1, Atoh7, Stat1, Ppm1b, Ptgr1, Mas1, Tlr11, Herc6, Cd28, Unc93b1, Gpr108, Zdhhc5, Irf7, Sema7a, Fn1,
Cd180, Ido1, Clnk, Gba1, Usp50, Rnf125, Ywhaz, Smoc2, Smim30, Tgfb1, Foxf1, Cd36, Ubac2, Tff2, Jak2, Bmp6, Nlrx1, Klk7, Ifi214, Camk1d, Trim65, Trim30a, Dagla, Ttc1, Nupr1,
Calhm2, Ddx60, Ntrk3, Klrc2, Defb25, Cxcr3, Pdcd4, Bace1, Eppk1, Cd276, Mapk8, Spaar, F2, Cd14, Ttbk1, Igf1, Ifng, Serpinb9d, Chuk, Lrig2, Oas1c, Trim10, Slamf8, Cdh13, Erbin,
Casp6, Arrb2, Oxsr1, Steep1, Tasl, Met, Arg2, Fcnb, Coro1b, Tfpi, Cmklr1, Map3k7, Nrg1, Fem1a, Ddx56, Prkg1, Hpx, Polr3c, Cd44, Nlrp3, Zfp580, Ptprf, Trim41, Cd300c, Mst1,
Isl1, Ifi213, Igf1r, Spsb3, Pik3c3, Megf8, Nlrp1a, Ifi207, Pla2g5, Map3k8, Alox12, Ufl1, Mgll, Hamp, Ppp2ca, Ptger3, Alox15, Gkn2, Plat, Foxp1, Tmx1, Prkdc, Cyrib, Nod1, Cd300a,
Nedd9, Cx3cr1, Nfkbiz, Trim6, Casp12, Zbp1, Znrf4, Alox5ap, Phldb2, Trim38, Clcf1, Abhd12, Nono, Cd200r3, Cdc37, Braf, Irgm2, Lats1, Rela, Serping1, Ube2k, Wnk1, Clec12a, Brcc3, Il1r1,
Pik3ap1, Tnfsf18, Cd74, H60b, Cd55, Stk24, Trpv1, Prnp, Stx3, Oasl1, Cactin, Zfp36, Adam8, Pik3r6, Hpse, Myod1, Mapkapk3, Cxcr4, Hspa1a, Pepd, Ptn, Defb21, Nmi, Slc19a1, Cacnb3,
Thbs4, Thbs1, Pum1, Lpcat3, C1qtnf3, C2cd4a, Marchf5, Reg3g, Ivl, Chrna7, Cd160, Grin3a, Ppt1, Mtus1, Myo1f, Tlr5, Fam118b, Ahsg, Fgb, Dnase1l3, Fabp4, Crtam, Fkbp1b, Edn2, Slc39a8,
Il12b, Mapk11, Sbno2, Isg15, Pbk, Fosl1, Fgr, Plxna4, Ptk2, Lyar, Krt1, Akna, Cfhr4, Gucy2e, Cask, Smurf2, Cd200r2, Il23r, Enpp3, Ccdc92, Samhd1, Inava, Nlrp4a, Trim45, Usp15,
Tlr4, Fgl2, Il4, Pla2g3, Tifa, Vamp8, Mbl2, Tlr7, Osm, Tnc, Fgf2, Ecsit, Napepld, Slc12a2, Ddx41, Rasgrp1, Fanca, Psmb4, Ccn4, Clasp1, Clec2d, Ptprs, Usp17le, Serpinb1a, Pomc,
Ltf, Lta, Hcfc2, Fadd, Cxcl12, Usp29, Lgals9, Plau, Lrfn5, Lrrfip2, Fga, Siglecg, Tradd, Nr5a2, Slc6a3, Appl2, Tarbp2, Cntf, St6gal1, Gimap5, Trem1, Prkd1, Cd84, Stat5a, Rtca,
Rtn4r, Ndfip1, Adam10, Fam3a, Emilin2, Traf3ip2, Ptpn22, Casp8, Nlrp9c, Ccl19, Ccl26, Epg5, Trim11, Ptgs2os, Fgf1, Bcl6b, Tap1, Ncf1, Aif1, Mefv, Serpinb9f, Trim5, Ryk, Ighg3, Mapk14,
Thbd, Trim31, Adam17, Gfer, Elf4, Fcgr3, Akt2, Lamp2, Rab34, Ddx39a, Il18rap, Rnf26, Tslp, Ddt, Gbp3, Akirin2, Il10, C5ar2, Camp, Prdx2, Card9, Sirpa, Spata2, Ap3b1, Mcu,
Adgra2, Elmod2, Pycard, Hc, F2rl1, Fabp7, Bmpr2, Slc8b1, Zdhhc4, Otop1, Pde5a, Rab11fip2, Fcgr2b, Tlr9, Ccn3, Cgas, Pbld1, Cxcl13, Dhx58, Gstp1, N4bp1, Emilin1, Ccl2, Il17ra, Pparg,
Nrp1, Irak4, C2cd4b, Clec7a, Ctss, Fbxl2, F11, Ythdf2, Adora1, Fndc4, Serpinb9e, Matr3, Lrch4, Tnip3, Il10ra, Abhd17a, Cebpb, Tbxa2r, Gbp7, Il17rb, Oas1a, Tnfsf11, Angpt2, S100a8, Nectin4,
Ulbp1, Irf2, Evpl, Lgr4, Ppara, Proc, Fcna, Anxa5, Tspan6, Syt11, S100a9, Cd200r1, Stat3, Trim21, Gnas, Mdk, Dvl1, Ptgis, Cpt1a, Serpine1, Drd3, Stap1, Dnaja3, Traf6, Ifi211,
Ereg, Tut4, Robo1, Pdgfrb, Arnt, Tnf, Tlr8, Sfpq, Wasl, Nectin2, Adtrp, Ins1, Pld4, Gigyf2, Mdga1, Map2k2, Trim56, Klrk1, Dusp10, Kng2, Trim62, Il1rl2, Il16, Traf3, Ranbp2,
Mtor, Calr, Irak3, Appl1, Il17f, Scgb1a1, Edn1, F3, Eif4e2, Dbn1, Aph1b, Bcl6, Rictor, Pdgfra, Uaca, Gusb, Tbk1, Plxna3, Akt1, Irgm1, Ifi35, Rgma, Aoc3, Git1, Pgc,
Becn1, Trex1, Padi2, Ppm1f, Abcc1, Gpsm3, Tafa3, S1pr1, Perp, Cdh5, Gramd4, Mpp1, Il23a, Ptger4, Apoa1, Scarf1, Lsm14a, Kcnj8, Ccr7, Rhbdd3, Gpr18, Nlrc3, Polr3f, Camk2n1, Lyn,
Ace2, Gimap3, Vps35, Trim25, Rnf7, Hyal2, Kcnk13, Ahr, Nt5e, Gdi1, Muc19, Macir, Zdhhc3, Trim15, Rho, Aipl1, Stk39, Serpinf2, Irak1, Eif2ak4, Stx11, Akirin1, Ets1, Oas1e, Cd24a,
Scg2, Tpsab1, Cd33, Gjd4, Stat5b, Neo1, Lacc1, Map2k6, Cttn, Gpr4, Pdgfb, Aoah, Ggt1, Pglyrp1, Fam120a, Ttll12, Grb2, Oas1d, Artn, Lrrk2, Clpb, Fxr1, Ywhae, Kars1, Nlrp12,
Slit2, Mavs, Tigit, Nova2, Clec16a, Cpb2, Peli2, Plaur, Vav1, Ccl7, Cav1, Susd4, Tnfrsf1b, Cd9, Fut7, Metrnl, Rnf115, Atg12, Hspd1, Ano6, Il15, Txk, Htra1, Pla2g7, Ddx3x,
Sucnr1, Ptpn2, Pim1, Abr, Vtn, Rbm47, Tnip2, Il18, Ikbke, Nlrp9a, Epha4, Jam3, Csf1, Gbp2, Hsp90aa1, Cx3cl1, Ctnna2, Crk, Slamf6, Zdhhc11, Nbl1, Dicer1, Ralb, Igf2, Rbm14,
Mul1, Cyp19a1, Gstp2, Prkcd, Pten, Alox5, Rnf170, Tnfrsf11a, Gata3, Cntnap2, Smad3, Atat1, Pdgfa, Itch, Zc3hav1, Arel1, Ninj1, Irf3, Mndal, Rac1, Src, Nlrp5, Ceacam1, Hspb1, Dab2ip,
Trafd1, Ly96, Parp9, Tafa5, Drd4, Bcr, Kat2a, Dtx3l, Ccl3, Il12rb1, Ffar4, Ifi209, Elp6, Pml, Swap70, Nfe2l2, Pja2, Cd200r4, Nr4a3, Adamts18, Rab13, Trib1, Hdac6, Aim2, Cxcl14,
Adamts12, Prkca, Sema3f, Sting1, Cyld, Cxcr2, Map2k1, Rnf216, Brd4, Mmrn2, Nr1h5, Sh2d1b1, Mapk13, Sh2d1b2, Ubqln1, Ldlr, Pqbp1, Klri2, Pmp22, Pla2g10, Il34, Spn, Cadm1, Xpnpep1, Zdhhc18,
Apoe, F12, Ripor2, Masp2, Pum2, Kcnk6, Rnf39, Serpinb9c, Atg5, Tab1, Lag3, Muc16, Nr1h3, Znfx1, Wnt3, Frk, Cd200l1, Phb2, Tbr1, Dpp4, Inpp5f, Cd300lf, Mark4, Brcc3dc, Syk,
Mvk, Adcyap1, Slamf1, Bcl10, Rora, Nt5c2, Il20rb, Smurf1, Il2ra, Ptpn6, Srebf1, Fcer1a, Angpt1, Tnfaip8l2, Zcchc3, Reg3a, Efnb2, Il22b, Sphk1, Flna, Nrxn1, Adcy7, Foxp3, Trim3, Ppp2r3c,
Banf1, Gpr31b, Cd274, Klrb1, Cmtm7, Il27, Gpx1, Ythdf1, Xylt1, Ash1l, Cfi, Tmsb4x, Cxcl10, Acod1, Ndel1, Sema3a, Socs3, P2rx5, Tiam1, Tyro3, Kremen1, Nagk, Gp5, C3, Ythdf3,
Nlgn3, Rnf220
